# DANTROLENE SODIUM

Organism: Homo sapiens
Source: Probes & Drugs

Targets (5):
- MAPT (microtubule associated protein tau): biochemical pActivity 5.0
- RYR1 (ryanodine receptor 1): antagonist; drug target
- BLM (BLM RecQ like helicase): biochemical pActivity 4.3
- PMP22 (peripheral myelin protein 22): biochemical pActivity 4.02
- FTL (ferritin light chain): biochemical pActivity 4.35
